Set: pediatric
Species: Homo sapiens
Database: Harmonizome dataset GeneRIF Biological Term Annotations
Set type: biological term
Association: gene-biological term associations from literature-supported statements describing functions of genes
Measurement: association by literature curation

Genes (471):
PPARG, HFE, NOS3, GSTP1, BUB1, PAX5, YBX1, ANGPT2, NF2, MIR2909, MIR146A, TIMP1, ALB, TOP2A, NRAS, ATXN7, SLC22A4, MBP, TLR9, PRMT1, NTN1, MEN1, HMOX1, XBP1, MIR34A,
EEF2K, TRG, OCLN, IL21, IFNG, TRAF5, CDKN2B, CRABP2, TERT, S100A9, MMP3, SPRED1, MYC, CLDN1, CYP11B1, IRF4, NUP98, IRF3, PHOX2B, ALKBH2, HSPA1A, IL2RA, CDKN1C, CXCR4, NOD2,
CYP2B6, CD33, WT1, VIP, SERPINE1, CAPN10, ADAMTS13, SLC26A4, MGMT, CTNNB1, CASP8AP2, ADIPOQ, B3GAT1, PDCD1, KMT5A, ERBB2, BMP4, IKZF1, PDGFB, GATA2, SFTPC, AQP1, CFH, IL10, DDAH1,
TFPI2, CHEK2, DLG5, YWHAE, MET, GLIS2, PBX1, DNMT1, KMT2A, ABCB1, DEFB1, TMPRSS4, MIR516A2, BMI1, MIR15A, CSPG4, BCL2L11, IL17A, FSHR, TAC1, MIR525, TET1, KRAS, IL33, MMP9,
FLG, TM4SF20, TNF, FGF23, IL23R, ABCA3, PTPRD, HOXA10, IGF2, CCL11, HLA-G, ST3GAL5, EZR, MC4R, KLF4, DEL15Q11.2, CCND3, CITED2, PRSS1, CETP, IL36RN, MMP2, PROC, BUB1B, CCL21,
BMP2, FLT3, MIR17, SRSF1, IL13, ACE2, RPL10, MIR629, MIR20A, IGHE, S100A8, BAALC, CDH1, ABCC2, ENO2, PNPLA3, CLDN6, MDM2, MIR106B, NQO1, HLA-DQA1, HSPB1, IDH2, HCRT, CXCL10,
RYR1, CYP11B2, TCF3, AQP4, CDKN2A, PLA2R1, GABRA1, TAF1, PIK3CG, EGFR, MMP11, IDH1, AKT1, DAG1, MIR663A, CD8A, PLAT, S100B, ADAR, APOH, SET, JAK1, RASSF1, GATA4, HLA-A,
BCL2L13, NSD1, DEFB4A, IL10RA, MIR21, APEX1, TWIST1, SLC6A4, MMP7, MIR375, MTOR, IFITM3, ETV6, EDN1, MYH7, DNMT3B, MIR16-1, AKR1C3, LIPA, DLEU2, CTCF, TDRD7, CBL, AURKB, NPM1,
MGP, ASNS, STAT3, HSPA8, GP1BB, LHX3, MYB, KLF6, COMT, BCL2, GSTT1, IL3RA, RUNX1, MMP8, CXCL12, SERPINA5, MAPT, FHIT, MIR210, CRP, SPDEF, HIC1, CDX2, MIR29A, PSIP1,
LPIN1, GABRG2, APOA5, MTHFR, CASP3, ALPL, IGFBP3, NPHS2, CD96, SLC22A5, APC, NFKB1, SLC11A1, HMGA2, IDE, CYP3A5, ICAM1, SOSTDC1, F8, ALK, ATP1A3, SCN3A, PMS2, VHL, CXCR1,
SCN5A, NOTCH1, JAK2, LAMP2, DMD, ADAM3A, FAS, AXIN1, FBXW7, TNFRSF13B, BIRC7, NOS2, MUC1, TPMT, OLIG2, STAT5A, MUC5AC, LMO2, HDAC6, NF1, FFAR4, MIR17HG, MITF, SLC26A3, ABCC1,
ACVR1, CBY1, SFTPB, PTGDS, AMER1, LGALS3, ARG1, IMPDH2, HOTAIR, C4A, HOXA9, SLC6A3, PTGS1, AMY1A, HLA-DQB1, CFHR1, SOX9, NEWENTRY, NR1I2, KDR, ALPP, TET2, PYY, CCND1, HNF4A,
MMP1, PECAM1, IL6R, IGF2BP3, DEFB103A, TRDMT1, COL1A1, CALCA, TNFRSF1A, TP73, TLX1, CBFA2T3, CCL2, ATG16L1, HLA-DPB1, MYOG, MIR516A1, NCAM1, NNAT, SIRT1, TFE3, CYP2E1, TLX3, CLU, CCM2,
TLR2, FOLR1, SOX10, TNFRSF14, GHRL, DDAH2, C3, GIPR, ACSF3, LHX9, H3-3A, ALOX5, UGT2B7, HLA-DRB1, KLRD1, APOE, IL10RB, MMP12, NPPB, PON1, F5, POLG, AIP, CTLA4, EEF2,
CSF2, CD36, IMPDH1, SLC27A5, BAK1, TNFSF13B, STC1, BHLHE41, PLK1, ETS1, IL1B, UGT1A6, MIR214, MIR126, LEP, PDGFRA, F13A1, MAPK14, F2, GJB2, FH, MERTK, JAK3, CDKN1B, C4B,
F7, UGT1A9, MECOM, BRAF, PIK3CA, NAT2, HHEX, ROCK2, APOBEC3C, UCHL1, UGT1A1, IGF1, TRD, LCN2, PTEN, NCR3, MIR499A, TGM2, CEACAM6, MIF, NR3C1, BIRC5, RIPK3, MPL, HLA-DPA1,
CYP3A4, CCR2, MLLT10, HNRNPH1, MIR125B1, SERPINA1, SLC30A8, APOB, AHSG, CCNE1, ADRB1, IL6, MIR612, PROCR, NUTM1, DNMT3A, TP53, SOX4, IL23A, CEBPA, CST6, BAX, CCN2, NKX2-5, MYCN,
SMARCB1, CDK4, IL13RA2, TPR, KIT, MBL2, ATRX, ROR1, CD34, BPI, CD14, ST6GAL1, IRF7, CP, AURKA, KLRK1, PPIA, SETD2, CST3, GLCCI1, HLA-B, DDX3X, NR5A1, NCR1, RPL5,
ABCG2, CD83, CFHR3, SPINK1, KRT18, MIR124-1, FCGR1A, BDNF, TLR4, THY1, CXCL8, E2F1, MYBL1, DEL15Q13.3, NUCLEOLIN, IGF2R, VEGFA, TGFB1, PKM, DNAJC15, GSTM1
